Organism: Homo sapiens
Source: Harmonizome dataset COSMIC Cell Line Gene CNV Profiles
Set type: cell line
Association: gene-cell line associations by copy number variation of gene across cell lines
Measurement: copy number variation by microarray

Low copy number (1):
RHD

Set: HT-1197
